# B-lymphoblastic leukemia/lymphoma

Organism: Danio rerio
Source: Alliance of Genome Resources disease annotations
Evidence codes: IEA electronic annotation

A B-cell acute lymphoblastic leukemia that is characterized by the presence of too many B-cell lymphoblasts in the blood and bone marrow.

Associated genes (66):
- bcl11aa (BCL11 transcription factor A a): implicated via orthology, IEA based on BCL11A (Hsa)
- tnfa (tumor necrosis factor a (TNF superfamily, member 2)): marker via orthology, IEA based on TNF (Hsa)
- bcl2a (BCL2 apoptosis regulator a): implicated via orthology, IEA based on BCL2 (Hsa)
- ikzf1 (IKAROS family zinc finger 1 (Ikaros)): implicated via orthology, IEA based on IKZF1 (Hsa)
- gnas (GNAS complex locus): implicated via orthology, IEA based on GNAS (Hsa)
- cd86 (CD86 molecule): marker via orthology, IEA based on CD86 (Hsa)
- cd79b (CD79b molecule, immunoglobulin-associated beta): marker via orthology, IEA based on CD79B (Hsa)
- icam3 (intercellular adhesion molecule 3): marker via orthology, IEA based on ICAM1 (Hsa)
- ccdc50b (coiled-coil domain containing 50b): implicated via orthology, IEA based on CCDC50 (Hsa)
- cyp3c4 (cytochrome P450, family 3, subfamily C, polypeptide 4): implicated via orthology, IEA based on CYP3A5 (Hsa)
- tnfb (tumor necrosis factor b (TNF superfamily, member 2)): marker via orthology, IEA based on TNF (Hsa)
- cd40lg (CD40 ligand): implicated via orthology, IEA based on CD40LG (Hsa)
- f13a1a.1 (coagulation factor XIII A chain a, tandem duplicate 1): marker via orthology, IEA based on F13A1 (Hsa)
- il1b (interleukin 1, beta): implicated via orthology, IEA based on IL1B (Hsa) | marker via orthology, IEA based on IL1B (Hsa)
- dnmt3bb.2 (DNA methyltransferase 3 beta, tandem duplicate b.2): marker via orthology, IEA based on DNMT3B (Hsa)
- cdkn2 (cyclin dependent kinase inhibitor 2): implicated via orthology, IEA based on CDKN2A (Hsa)
- zgc:56622 (zgc:56622): implicated via orthology, IEA based on AKR1C3 (Hsa)
- bcl2b (BCL2 apoptosis regulator b): implicated via orthology, IEA based on BCL2 (Hsa)
- cd40 (CD40 molecule, TNF receptor superfamily member 5): implicated via orthology, IEA based on CD40 (Hsa)
- stat5a (signal transducer and activator of transcription 5a): marker via orthology, IEA based on STAT5A (Hsa)
- dnmt3bb.3 (DNA methyltransferase beta, tandem duplicate b.3): marker via orthology, IEA based on DNMT3B (Hsa)
- myb (MYB proto-oncogene, transcription factor): marker via orthology, IEA based on MYB (Hsa)
- apoea (apolipoprotein Ea): implicated via orthology, IEA based on APOE (Hsa)
- tnfrsfa (tumor necrosis factor receptor superfamily, member a): implicated via orthology, IEA based on TNFRSF10A (Hsa)
- bcl11ab (BCL11 transcription factor A b): implicated via orthology, IEA based on BCL11A (Hsa)
- f3a (coagulation factor III, tissue factor a): implicated via orthology, IEA based on F3 (Hsa)
- abl1 (ABL proto-oncogene 1, non-receptor tyrosine kinase): implicated via orthology, IEA based on ABL1 (Hsa)
- tert (telomerase reverse transcriptase): marker via orthology, IEA based on TERT (Hsa)
- btk (Bruton tyrosine kinase): implicated via orthology, IEA based on BTK (Hsa)
- brd2a (bromodomain containing 2a): implicated via orthology, IEA based on BRD2 (Hsa)
- cyp3a65 (cytochrome P450, family 3, subfamily A, polypeptide 65): implicated via orthology, IEA based on CYP3A5 (Hsa)
- f13a1b (coagulation factor XIII A chain b): marker via orthology, IEA based on F13A1 (Hsa)
- f3b (coagulation factor III, tissue factor b): implicated via orthology, IEA based on F3 (Hsa)
- il10 (interleukin 10): marker via orthology, IEA based on IL10 (Hsa) | implicated via orthology, IEA based on IL10 (Hsa)
- xrcc1 (X-ray repair complementing 1): implicated via orthology, IEA based on XRCC1 (Hsa)
- cd28 (CD28 molecule): marker via orthology, IEA based on CTLA4 (Hsa)
- dkc1 (dyskerin pseudouridine synthase 1): marker via orthology, IEA based on DKC1 (Hsa)
- tfpia (tissue factor pathway inhibitor a): implicated via orthology, IEA based on TFPI (Hsa)
- apoeb (apolipoprotein Eb): implicated via orthology, IEA based on APOE (Hsa)
- ercc2 (ERCC excision repair 2, TFIIH core complex helicase subunit): implicated via orthology, IEA based on ERCC2 (Hsa)
- flt3 (fms related receptor tyrosine kinase 3): marker via orthology, IEA based on FLT3 (Hsa)
- cbl (Cbl proto-oncogene): marker via orthology, IEA based on CBL (Hsa) | implicated via orthology, IEA based on CBL (Hsa)
- dnmt3bb.1 (DNA methyltransferase 3 beta, tandem duplicate b.1): marker via orthology, IEA based on DNMT3B (Hsa)
- dnmt3ba (DNA methyltransferase 3 beta, duplicate a): marker via orthology, IEA based on DNMT3B (Hsa)
- ccdc50a (coiled-coil domain containing 50a): implicated via orthology, IEA based on CCDC50 (Hsa)
- aicda (activation induced cytidine deaminase): marker via orthology, IEA based on AICDA (Hsa)
- il1fma (interleukin-1 family member A): marker via orthology, IEA based on IL1RN (Hsa)
- pecam1a (platelet and endothelial cell adhesion molecule 1a): marker via orthology, IEA based on PECAM1 (Hsa)
- irf4l (interferon regulatory factor 4 like): marker via orthology, IEA based on IRF4 (Hsa)
- thbd (thrombomodulin): marker via orthology, IEA based on THBD (Hsa)
- fas (Fas cell surface death receptor): marker via orthology, IEA based on FAS (Hsa)
- irf4b (interferon regulatory factor 4b): marker via orthology, IEA based on IRF4 (Hsa)
- cyp3c3 (cytochrome P450, family 3, subfamily c, polypeptide 3): implicated via orthology, IEA based on CYP3A5 (Hsa)
- ifng1 (interferon gamma 1): implicated via orthology, IEA based on IFNG (Hsa)
- tp53 (tumor protein p53): implicated via orthology, IEA based on TP53 (Hsa)
- il6 (interleukin 6 (interferon, beta 2)): marker via orthology, IEA based on IL6 (Hsa)
- irf4a (interferon regulatory factor 4a): marker via orthology, IEA based on IRF4 (Hsa)
- abcg2a (ATP-binding cassette, sub-family G (WHITE), member 2a): implicated via orthology, IEA based on ABCG2 (Hsa)
- ifng1r (interferon gamma related): implicated via orthology, IEA based on IFNG (Hsa)
- abcg2d (ATP binding cassette subfamily G member 2 (JR blood group)): implicated via orthology, IEA based on ABCG2 (Hsa)
- stat5b (signal transducer and activator of transcription 5b): marker via orthology, IEA based on STAT5A (Hsa)
- tnfsf13 (TNF superfamily member 13): implicated via orthology, IEA based on TNFSF13 (Hsa)
- brd2b (bromodomain containing 2b): implicated via orthology, IEA based on BRD2 (Hsa)
- pecam1b (platelet and endothelial cell adhesion molecule 1b): marker via orthology, IEA based on PECAM1 (Hsa)
- cyp3c1 (cytochrome P450, family 3, subfamily c, polypeptide 1): implicated via orthology, IEA based on CYP3A5 (Hsa)
- ms4a17a.11 (membrane-spanning 4-domains, subfamily A, member 17A.11): implicated via orthology, IEA based on MS4A1 (Hsa)

Identifier: DOID:0080630
Synonyms: acute pre-B-cell leukemia; B-ALL; B-cell leukemia; B-cell leukemias; B-cell lymphocytic leukemia; B-cell lymphocytic leukemias
Parent terms: is a B-cell acute lymphoblastic leukemia; is a B-cell lymphoma
